Relations of Homo sapiens HOXC10 in curated interaction databases, through Pathway Commons

HOXC10 interacts with ATF2 (BIND) [PMID 15546613]; BCL6 (BIND) [PMID 15531890]; BMI1 (IntAct) [PMID 34316702]; CDC27 (BioGRID/HPRD) [PMID 12853486]; CREBBP (BIND) [PMID 15616580]; CWC27 (BioGRID) [PMID 22939629]; E2F1 (BIND) [PMID 11799066, 11799067]; E2F4 (BIND) [PMID 11799066, 11799067, 15525513, 15782160]; EGFR (IntAct/BioGRID/HPRD) [PMID 16799092]; ELP3 (BIND) [PMID 15616580]; ESR1 (BioGRID) [PMID 26487511]; FOXO3 (BIND) [PMID 15084260]; H3-3A (BIND) [PMID 15616580]; H3-3B (BIND) [PMID 15616580]; H3-4 (BIND) [PMID 16025112]; H4C1 (BIND/BioGRID) [PMID 15616580, 30804502]; H4C11 (BIND/BioGRID) [PMID 15616580, 30804502]; H4C12 (BIND/BioGRID) [PMID 15616580, 30804502]; H4C13 (BIND/BioGRID) [PMID 15616580, 30804502]; H4C14 (BIND/BioGRID) [PMID 15616580, 30804502]; H4C15 (BIND/BioGRID) [PMID 15616580, 30804502]; H4C16 (BIND/BioGRID) [PMID 15616580, 30804502]; H4C2 (BIND/BioGRID) [PMID 15616580, 30804502]; H4C3 (BIND/BioGRID) [PMID 15616580, 30804502]; H4C4 (BIND/BioGRID) [PMID 15616580, 30804502].
HOXC10 interacts with H4C5 (BIND/BioGRID) [PMID 15616580, 30804502]; H4C6 (BIND/BioGRID) [PMID 15616580, 30804502]; H4C8 (BIND/BioGRID) [PMID 15616580, 30804502]; H4C9 (BIND/BioGRID) [PMID 15616580, 30804502]; JUN (BIND) [PMID 15546613]; KMT2A (BIND) [PMID 15960974]; MAPK14 (IntAct/BioGRID) [PMID 28514442, 33961781]; MAPK9 (IntAct/BioGRID) [PMID 28514442, 33961781]; MYC (BIND) [PMID 12857727]; NCOR1 (BIND) [PMID 15531890]; NCOR2 (BIND) [PMID 15531890]; NUP205 (IntAct/BioGRID) [PMID 21988832]; NXF1 (BioGRID) [PMID 22658674]; PITX1 (BIND) [PMID 15960973]; RBL2 (BIND) [PMID 15525513]; S100A2 (BioGRID) [PMID 33961781]; S100P (BioGRID) [PMID 33961781]; SMARCA4 (BIND) [PMID 15616580]; SMARCA5 (BIND) [PMID 15616580]; SNX15 (IntAct/BioGRID) [PMID 28514442, 33961781]; SP1 (BIND) [PMID 15550242]; SSRP1 (BIND) [PMID 15616580]; STAT5A (BIND) [PMID 15735688]; TP53 (BIND) [PMID 15735750, 15897882, 16009130]; TRIM25 (BioGRID) [PMID 29117863].
HOXC10 interacts with TRMU (IntAct/BioGRID) [PMID 28514442, 33961781]; USP21 (IntAct/BioGRID) [PMID 32296183]; YWHAG (IntAct/BioGRID) [PMID 21988832].